Mediator complexes (MEDC)
Drosophila melanogaster, FlyBase gene groups

Identifier: FBgg0001867
Child terms with annotated genes: Ckm complex (CKM) (4); Mediator core complex (MED) (26)

Ckm complex (CKM) (4):
- Cdk8 (Cyclin-dependent kinase 8)
- CycC (Cyclin C)
- kto (kohtalo)
- skd (skuld)

Mediator core complex (MED) (26):
- ix (intersex)
- MED1 (Mediator complex subunit 1)
- MED10 (Mediator complex subunit 10)
- MED11 (Mediator complex subunit 11)
- MED14 (Mediator complex subunit 14)
- MED15 (Mediator complex subunit 15)
- MED16 (Mediator complex subunit 16)
- MED17 (Mediator complex subunit 17)
- MED18 (Mediator complex subunit 18)
- MED19 (Mediator complex subunit 19)
- MED20 (Mediator complex subunit 20)
- MED21 (Mediator complex subunit 21)
- MED22 (Mediator complex subunit 22)
- MED23 (Mediator complex subunit 23)
- MED24 (Mediator complex subunit 24)
- MED25 (Mediator complex subunit 25)
- MED26 (Mediator complex subunit 26)
- MED27 (Mediator complex subunit 27)
- MED28 (Mediator complex subunit 28)
- MED30 (Mediator complex subunit 30)
- MED31 (Mediator complex subunit 31)
- MED4 (Mediator complex subunit 4)
- MED6 (Mediator complex subunit 6)
- MED7 (Mediator complex subunit 7)
- MED8 (Mediator complex subunit 8)
- MED9 (Mediator complex subunit 9)
